hippocampus
Mus musculus (genes given as human orthologs), Harmonizome dataset BioGPS Mouse Cell Type and Tissue Gene Expression Profiles

A curved elongated ridge that extends over the floor of the descending horn of each lateral ventricle of the brain and consists of gray matter covered on the ventricular surface with white matter; The hippocampus is a part of the temporal lobe, which has a well established role in learning, memory and emotion. (BRENDA Tissue and Enzyme Source Ontology, BTO_0000601)

Set type: cell type or tissue
Association: gene-cell type or tissue associations by differential expression of gene across cell types and tissues
Measurement: gene expression by microarray

High expression (738):
SERTM1, ADD2, CNIH2, DOCK4, ITPKA, PTK2B, TTR, FIBCD1, SNPH, PCDH20, SOWAHA, VPS50, CNKSR2, JPH4, PRICKLE2, BHLHE22, DGKG, GRIA1, CPNE7, CHST2, NEUROD6, ADGRB2, C1QL2, MPPED1, FAM131A,
SSTR3, CRYM, LRRN2, ISLR2, SSTR4, EPHA7, CABP7, KCNQ2, TNR, RBFOX1, COL19A1, MAS1, KCTD4, NT5DC3, NR4A2, ST6GALNAC5, DOC2B, NCKIPSD, LSAMP, EPHA6, CFAP20DC, MYT1L, CAMTA2, UNC5A, DAB1,
GALNT9, NCDN, MECP2, CAMK2A, ELOC, ARHGAP39, SPRN, PRKCE, BRI3BP, ARHGEF25, GRIA2, SIPA1L3, TCF4, EPHA4, NCKAP1, PRPF31, CHRD, CTTNBP2, MMD2, NUMBL, MMD, CALM3, KCNMA1, DSCAML1, ZNF277,
SRGAP3, DCC, BAG4, WASF1, SYNE1, RASGRF1, RAC1, KCNJ3, OR52N4, KCNAB2, PGBD5, CPNE6, AP2B1, BTBD9, KCTD6, NR3C2, CRTAC1, NPTX1, GABRA5, GPR22, GRIK4, GRP, GRM5, GABRB1, LCT,
VEZT, SLITRK3, JPH3, NEUROD2, SLC6A7, SPINK8, MBLAC2, AMER3, POU3F1, SLC8A2, TEX101, RAVER2, KL, FLJ22184, LYPD1, CUL9, CPLX2, RIN1, ATP2B3, HPCA, AK5, PRKCG, TIPE3, CHRM1, DCDC2B,
FBXO41, TEX44, GDF1, GPRIN1, CELF2, FOXG1, KCTD18, SYN2, TMEM178A, DLG4, CDH9, ICAM5, YTHDC2, LRFN5, MATK, CRACDL, SPTBN2, MRFAP1, TLR9, ORAI2, CADM2, ZNF251, STIM2, BCR, FRRS1L,
ADCY9, KLHL2, MPP3, TAFA1, MAPT, DOCK9, RAPGEF2, ROBO3, PIP5K1B, STUM, RTN4RL1, ZBTB18, ABR, B3GAT1, LRFN3, TENM2, SUB1, KCNN2, UBE2E2, PSD, SLITRK5, DNAJC6, PCDH8, SLC24A2, PITPNM2,
PPP1R9B, PGM2L1, MYL12A, CAMK2B, SYNJ1, ACTR3B, SLCO1C1, PPP1R13B, SLC39A3, MAGI2, SNCA, PPP3CA, DNM1, RIC3, MAPK1, UBE2B, BMERB1, ASRGL1, NHLRC1, PTPRA, GALNT16, ZNF706, PROX1, CAMKK1, GFOD1,
C1QL3, SORT1, KBTBD11, TRPC6, CYREN, GRIN1, SYT13, COPS9, COL9A3, CCK, SGSM2, ADORA1, ANKRD33, TMEM8B, LIN7B, CAMKV, FEZF2, ENC1, NEUROD1, SEZ6, NPY2R, CYP7B1, SCN3B, CTNND2, GRIK5,
ADAM11, FAM81A, NRIP3, TRPC4, NOS1AP, KIRREL3, PRRT3, RASL10B, TMEM266, CLSTN2, CACNA1A, FJX1, RAB11FIP4, FBXO31, HPCAL4, SPHKAP, WDR7, CDKL5, EMC10, CCNY, TNKS2, MINK1, DRAP1, LRRC14, PPFIA2,
BTBD6, CAMK1D, TSPYL1, TMEM198, PCNX1, SSBP4, SYNPR, DCAF7, MAPK8IP2, MOSMO, SLC4A10, MRAS, SCAI, FGF13, APBA2, ENPP2, GIT1, MRPS33, IP6K1, PHYHIP, CELF3, PIK3R2, SYT3, ARHGEF4, ARL15,
DRD5, CSTPP1, TSC2, DGKH, PTPRS, RNF187, SCAMP5, TMOD2, EPN1, PPP4R4, DLGAP1, TAOK1, MBP, NTF3, ARK2C, FBXO21, ZNF697, RC3H2, NECAB2, C8A, NRCAM, KLHL26, DLGAP2, RAB40B, RHBDD2,
GSE1, CPT1C, TMEM59L, ING2, RAPGEFL1, TRIM9, RAP2B, SYNPO, SLC8A1, GFRA4, CALM2, STXBP6, BDNF, BRSK2, NFYB, RASL10A, SYT11, ZNF839, CST3, RAPGEF5, KHDRBS3, NT5C2, PLPPR4, ATP6V1D, CHD3,
RLBP1, LGI1, ZC3H12B, RNF112, CPNE4, NELL2, KIF5A, RNF182, OTUD7A, SLC1A1, IGSF9B, SPRED3, RGS14, LMO3, ELFN2, SLC30A3, RPS6KL1, NALF2, SVOP, GOLGA8A, DRC5, LYST, SYT14, SGIP1, SCRG1,
ATP2B1, KCNE2, FBXL16, NOS2, GABPB1, ADAM22, ADRA2C, CNIH3, FBXW11, WSCD2, LZTR1, ZFP30, ZBTB20, OLFM1, CACNB2, ATP8A1, IGDCC4, MTFP1, RAVER1, MALAT1, GPM6A, PPP6C, FRMPD4, DUSP8, SOBP,
EPN2, PPFIA3, MMP16, ARF3, LRP11, SPATA2, CDK14, NPTXR, SLC26A4, NRXN1, DGKB, SUPT6H, ANKRD13B, OR10J5, AMPH, MEG8, SEZ6L, PCNX2, NOL6, DLGAP4, FKBP1A, SF3B1, NBEA, KCTD13, CRMP1,
CHST1, KCNIP2, SPATA2L, MAPK8IP1, SOX8, LRP1B, ROGDI, NSF, ENSA, MRPL41, WDR13, DAPK1, PORCN, GNA11, SUSD4, JUN, BAIAP2, ANKS1B, GABRA2, ANKRD46, MELTF, APBB1, WASL, CALY, SPTAN1,
WSB2, AP3M2, GRM2, RTN1, FAM110B, OCIAD1, SNAP91, SV2B, ABI2, SS18L1, P2RY12, SPRED2, ZNF804B, UPK2, CCSAP, TCEAL5, SNX27, PCDHA4, NLGN1, KIFBP, MAP1S, PURB, HECTD2, NFATC2, GBA2,
HTR1A, NRXN2, SUMO2, ACVR1C, OSBP2, CACNA1H, APLP1, KIFC2, PLXNA2, HCN4, AGAP2, LRRTM2, HOMER2, SCN8A, VSTM2B, OLIG1, MLC1, KIF5C, KCND2, TMEM151A, LRRC4B, PDE1A, CRHBP, RYR3, LRFN2,
RTN4R, EGR4, FAAH, GRIN2B, GFAP, SLC22A25, SV2A, INKA2, NEURL1B, DLGAP3, SRCAP, ASIC2, C11orf87, SLC17A7, SHROOM4, CHL1, TMCO5A, ELMO2, CHN1, CDADC1, BOK, SLC22A17, NRGN, CELSR2, OGFRL1,
TBKBP1, ZNHIT2, FGF22, TUB, LMO4, SCHIP1, TMEM68, PRKCB, SLIT3, C2CD2L, FKBP1B, GFRA3, OR51I2, CRLS1, LARGE1, PSD3, MICAL2, ST6GALNAC6, OPCML, PPP2R1A, SPIN2A, CLIP2, ERC2, PIP5K1C, CDK17,
RTL6, AP2A2, GABRB3, CCN3, B4GALT6, MINDY3, RNF157, SLC6A17, ADGRB3, PDE2A, AMER2, TSHR, TRIM37, COX6A1, DGKZ, CYRIA, GTF2I, DBN1, LRRC7, PJA2, GNG2, USH1C, HECTD4, TNRC6C, ZCCHC17,
PDXP, GNAQ, FBXL17, TSPAN13, GRK3, ARHGEF9, B3GNT6, FBXL18, NCALD, EXOC6B, ARHGEF26, LINGO1, DKK3, NCS1, CADM3, TRIO, NUDT11, ARPC1A, SIPA1L1, TMEM169, SMU1, ADGRA1, JAZF1, ITM2C, CCDC88A,
GNL3L, NUDT3, ZNF286A, EIF1B, GRIK2, UBE2E3, FBXO34, SEZ6L2, RILPL1, ASTN1, CAND1, NCOR2, KCNS2, UBE2QL1, DYNLL1, CBX6, PPP2R5E, TRIM32, OR2A25, FKTN, EFNB3, SIN3B, ESR2, TAMALIN, BTBD3,
BTBD8, CLDN11, BRINP1, TMEM132A, ADD1, ZHX3, PPP2R2C, BCL11A, PHACTR3, ZCCHC14, SYT1, ZFPM2, VAMP2, LIX1, PNCK, PHACTR1, GPR135, TUBA4B, ZNF365, LMO1, DPP6, ERMN, KIAA0513, CMTM5, CYP46A1,
BCL11B, CA11, GNAZ, PCLO, TMEM179, NTSR2, PLPPR5, VXN, GRM3, RGS7, TBR1, RASAL1, WNT7A, GNG7, KCNV1, GABRA4, RASGEF1A, ACTL6B, AMIGO1, DIRAS2, UNC79, HDAC2, NGEF, CEMIP, EPHX4,
BRSK1, DCLK2, HTR2C, SNX10, MTCH1, HIVEP2, IL20RB, STMN4, VHL, ACAP3, NPAS1, HTR5BP, PTPRN2, CHMP7, STX1A, CNNM1, TCAIM, CNRIP1, FAM13C, OR6P1, STK16, RETN, UBQLN2, MLF2, UBE2K,
CNGA3, JRK, ADCY2, JAKMIP3, CSNK1A1, ADAP1, EGR3, ZMAT1, NHLRC3, R3HDM4, NRN1, CTXN1, NTRK2, ELP6, SAMD5, TM6SF2, PURG, PRR14L, NR2F1, COX7C, EML6, NKAIN2, GAREM1, CACNA2D3, PNKD,
UBE2V1, AKAP11, LEFTY1, WIPF2, LHX2, RHOB, EHD3, RUSC2, NEURL1, FAM241B, PPP1R1C, EML5, MRPS25, KSR1, SSTR2, TRPC5, SH3GL2, LRRC40, TCEAL6, RAB40C, SYT5, GRIA3, GNAO1, CDK5R1, NCOA1,
R3HDM2, B3GLCT, PRKCZ, CRELD1, CAMK2N1, TMEM222, TRO, SEMA6B, DNPEP, DCTN1, SERINC1, ZNF580, FBXO44

Low expression (544):
AOC1, PLA2G2E, KBTBD13, MAVS, HENMT1, FAM228B, MIA2, FFAR2, CUL4A, GPATCH2L, SECTM1, UTP3, TAF1A, ALG12, UBE2F, OSER1, ARF6, CEP43, MRPL34, IQGAP1, LSM12, GOLGA5, TCEAL7, EPB41L4A, HAUS8,
S1PR2, AOC3, DENND4C, AP4B1, C2CD2, AQR, USP16, NOL11, GFUS, TPR, WASHC5, KCTD9, B3GNT8, NSMCE1, EPRS1, PRR9, HPS5, TRIM24, RASSF1, GOLGA4, DUSP16, PDRG1, SLC25A35, ZBED3, TFAP4,
ATP6V0D2, HAS3, DTX2, OR1Q1, TRIAP1, TSEN54, INO80C, QSOX1, MCCC2, TMEM51, PPP4R1, COASY, CPT2, ATP11B, P4HB, METTL21C, CKMT2, JUP, FOXA1, ADAM17, RHOD, GPATCH4, DRC9, PRRG2, SVIL,
GP9, MAPKAPK5, MAPKAP1, KATNA1, AHNAK, MAMDC2, PPOX, P2RX7, CCDC191, DDX19A, MRC2, TMEM123, EDEM3, DCP1A, RASGRP4, TGM5, LEO1, ADRB2, LIMS1, IRF8, FADD, C5AR1, PBRM1, STK33, HYAL1,
PRKAB1, PRPH, MTFR1, ATF1, BNIP2, RNF121, E2F4, CLEC4M, RAB37, FZD8, EGFLAM, CCL2, SCAF4, GADD45A, CAPZA1, ANKS1A, TMEM87B, SPTSSA, PPFIBP2, VAT1, SCPEP1, CWF19L2, HMGB3, PJVK, MAFK,
SLAIN2, CREB3L1, CACNG6, STK38, MITF, NUDT1, INTS13, SNAP23, VSIG2, P2RX4, LPCAT4, CIAO2A, ADCK5, JAK2, KIAA1614, CDV3, PLCD3, SMARCD2, GDF5, NRN1L, LMAN1, DRAM1, PTPRVP, NFE2L2, CCDC40,
INTS14, OPRD1, PIGH, MTRF1, MSH6, TAMM41, TSLIG3A, FLII, MICALL2, HDAC10, ADPRS, CD164, MYZAP, POFUT2, TNIP1, PREP, RNF31, ANAPC13, VASP, RGS6, YBX3, AP1M2, FIGLA, XRCC1, CEP76,
RHBDF2, CENPT, CCL17, HEATR5A, DNAJC21, MRPS28, SLC43A2, GPN3, OARD1, RECQL, DMRT1, ITGB1, PLA2G12B, MAGT1, STAT4, SVBP, EED, ZCWPW1, DEDD, RFT1, SNX8, RND3, MAK, OR8D1, MREG,
ARPC1B, ABCC10, IVNS1ABP, CHUK, SKAP2, ANO6, MBD3L2, TENT5C, SNX14, EYA3, LTA4H, PHACTR4, CPNE1, HSF2BP, ZBTB10, NUDT14, TMEM179B, BBX, RNF40, SPRR2E, TMEM41A, MYCBP, SMC3, SLC1A5, HNRNPM,
PSEN1, OSGEPL1, RXFP4, ACTL9, DCPH1, COPE, UBQLNL, HNRNPA2B1, DNTTIP1, SLBP, GMPS, HBP1, ZFP36, IFT43, ELF3, EAF1, RDX, SCAMP2, DDIT4L, ATP8A2, COP1, DNASE1L2, PGGHG, GHDC, PLK3,
HERC4, SPPL2A, TTLL10, DNAAF2, TOPBP1, CLN5, ZC3H11A, SPDL1, ANXA2, SCGB3A1, MRPL54, ASCC1, RSPO3, SIN3A, HILPDA, FLNB, SS18, SYNJ2BP, SRBD1, FUT7, SLC12A4, SEC13, BAZ2B, PACSIN2, SEC24C,
PAXBP1, SHC1, FAM162B, TXNRD1, FAM3D, DAP, TMOD3, TEPSIN, SLC25A17, RP1L1, PTCD3, CDH6, BLOC1S5, USP3, HROB, DNAH10, ZBTB7B, GPAT3, IARS2, HADHB, ZNF48, AKR1C3, TARS1, EHD4, TBC1D23,
ERCC3, OR5C1, MSH3, DDX46, SLC25A20, CDC25C, PSME2, NUP160, SF3A3, CCDC90B, TNIP2, CDC42, HADH, RPA3, GNG5, TRIOBP, MORC2, GPX1, KRT71, NUMA1, DVL2, CD1D, DNAJC3, CD2AP, SLC28A1,
NPC2, UBAP1, CLK3, MGST2, LRRC23, RAD51C, KPNA2, MC2R, RBM17, ZNF296, LRRC61, LRRC39, PUS10, PPP1R15B, PCM1, OGFOD3, CDK13, AKR1B1, NAB1, DCT, ASB9, SNAP29, OCEL1, HSPA5, AKAP9,
NUBP1, SDSL, IFT52, GNB1, BCOR, HNRNPF, ZNF91, PGAM2, TPM4, INTU, DBH, ACTR5, MOSPD2, PSMB11, DNAH11, GRPEL2, PIGG, ADH4, HAL, FILIP1, STAP2, ZFP62, KLF6, DIABLO, ANKRD17,
ACTL6A, SLC29A1, TRPM7, COPB1, TUBA8, EIF4EBP2, ADHFE1, BACC1, VPREB3, RELL1, TMEM131, MYO15A, TRMT10B, ISCA2, MANF, KHDC4, ACADM, CSF2RB, SLC43A3, IMPDH1, VWA5A, EMP3, METTL3, AIFM1, IRAK3,
MED12, ALYREF, METTL24, ZCCHC9, SGF29, ELL2, ENTHD1, NSA2, CDYL2, ANXA5, PRDX1, RNASEH2A, COPB2, PNRC2, RASSF3, TRADD, OR4K5, UNC5CL, CPSF4L, CDK2AP2, RNF19B, ZFP92, DDX51, TLX3, HBZ,
NKPD1, PAFAH2, GCHFR, METAP2, ELF2, MIS12, DNM2, PSMB9, CTSO, QARS, SEC61G, FRG1, ELOVL1, FBXO16, LGALS8, INTS4, NADSYN1, EIF3A, UBA7, CCRL2, PRXL2C, RUNX3, OR6X1, TRAF5, DDIT3,
ATAD2B, ABRAXAS1, RIOX2, MRPS5, PGM1, TRIP13, CYP26A1, CPNE3, PAFAH1B3, USP1, PHETA2, CRYAA, MYO19, PNPLA5, BANF1, CLIC1, MAP3K1, TMEM212, EIF4EBP3, WWP2, AQP12A, GCDH, RIOK2, TMEM203, TEKTIP1,
LIN37, BAIAP2L1, LIMD1, EIF3J, SRPK3, RTBDN, OR11H6, PRRC1, IDE, ROPN1, RAPGEF6, GNAI3, CITED4, N4BP2, EFCAB6, DDX47, CTSZ, DHX16, DDX21, BCDIN3D, B4GALT1, VPS54, PPCS, GCFC2, TRIM27,
MICU2, TDRD1, TMEM14C, KIF26B, BPIFB2, C8orf33, SLC44A2, PROKR1, RPAP3, STARD10, ITFG2, ZNF326, PEPD, TRIM25, PLXDC2, WNT6, CCN1, COL4A3, DECR1, KDM1B, FAF1, SLC5A11, OR52D1, RDH11, UGGT1,
KRTAP3-1, RIOK3, CTNNA1, OGG1, MTMR11, ZNF367, TAGLN2, ANXA1, CPSF4, RBMS1, ANKRD16, UCK2, HMX1, FOXO6, TMEM234, BAMBI, KYNU, GPR108, CALML3
